GO term: thiamine-containing compound metabolic process
Species: Dictyostelium discoideum
Database: Gene Ontology annotations
Description: The chemical reactions and pathways involving thiamine (vitamin B1), and compounds derived from it.
Identifier: GO:0042723
Synonyms: thiamin and derivative metabolic process; thiamin and derivative metabolism; thiamin-containing compound metabolic process; thiamine and derivative metabolic process; thiamine and derivative metabolism; thiamine-containing compound metabolism
Parent terms: is a sulfur compound metabolic process; is a pyrimidine-containing compound metabolic process
Child terms with annotated genes: thiamine metabolic process (2); thiamine diphosphate metabolic process (1); thiamine-containing compound biosynthetic process (1)
Aspect: biological process
Evidence codes: IEA electronic annotation

Genes annotated directly (1):
- DDB_G0267546 (hypothetical protein): involved in, IEA

Further genes annotated to more specific terms (1):
DDB_G0275001
